Organism: Mus musculus
Source: Gene Ontology annotations
Aspect: biological process
Evidence codes: IBA biological aspect of ancestor; IEA electronic annotation; IGI genetic interaction; IMP mutant phenotype; IPI physical interaction

Genes annotated directly (4):
- Msx2 (msh homeobox 2): acts upstream of or within, IPI with Msx1 PMID:22071108 | involved in, IEA
- Msx1 (msh homeobox 1): acts upstream of or within, IGI with Msx2 PMID:22071108 | involved in, IEA
- Meiosin: involved in, IMP PMID:32032549
- Stra8 (stimulated by retinoic acid gene 8): involved in, IMP PMID:32032549; IBA

Further genes annotated to more specific terms (3):
Plcb1 Camk2b Npr2

GO term: activation of meiosis
Any process that starts the inactive process of meiosis.
Identifier: GO:0090427
Parent terms: is a positive regulation of meiotic nuclear division
Child terms with annotated genes: activation of meiosis involved in egg activation (3)
